Thrombin
Homo sapiens, Harmonizome dataset CTD Gene-Chemical Interactions

Thrombin is a trypsin-like serine protease protein that in humans is encoded by the F2 gene.[2][3] Prothrombin (coagulation factor II) is proteolytically cleaved to form thrombin in the coagulation cascade, which ultimately results in the stemming of blood loss. Thrombin in turn acts as a serine protease that converts soluble fibrinogen into insoluble strands of fibrin, as well as catalyzing many other coagulation-related reactions. (Experimental Factor Ontology, EFO_0003183)

Link: http://ctdbase.org/detail.go?type=chem&acc=D013917
Set type: chemical
Association: gene-chemical associations by manual literature curation
Measurement: association by literature curation

Genes (4):
ROCK2, F2RL3, F2R, PPBP
